# protein-N-terminal glutamine amidohydrolase activity

Organism: Gallus gallus
Source: Gene Ontology annotations
Aspect: molecular function
Evidence codes: IBA biological aspect of ancestor; IEA electronic annotation

Catalysis of the reaction: N-terminal L-glutaminyl-[protein] + H2O = N-terminal L-glutamyl-[protein] + NH4+. This reaction is the deamidation of an N-terminal glutamine residue of a protein.

Genes annotated directly (1):
- WDYHV1 (WDYHV motif containing 1): enables, IEA; IBA

Identifier: GO:0070773
Synonyms: NtQ-amidase activity
Parent terms: is a hydrolase activity, acting on carbon-nitrogen (but not peptide) bonds, in linear amides; is a catalytic activity, acting on a protein
